KRT1-related nonepidermolytic palmoplantar keratoderma
Danio rerio, Alliance of Genome Resources disease annotations

A nonepidermolytic palmoplantar keratoderma that has material basis in heterozygous mutation in the KRT1 gene on chromosome 12q13.13.

Identifier: DOID:0070550
Synonyms: KRT1-related NEPPK
Parent terms: is a nonepidermolytic palmoplantar keratoderma
Evidence codes: IEA electronic annotation

Associated genes (3):
- zgc:158846 (zgc:158846): implicated via orthology, IEA based on KRT1 (Hsa)
- krt5 (keratin 5): implicated via orthology, IEA based on KRT1 (Hsa)
- krt8 (keratin 8): implicated via orthology, IEA based on KRT1 (Hsa)
